Relations of Homo sapiens ALDOB in MSigDB transcription factor motif sets, through Pathway Commons

ALDOB has its expression controlled by GATA1; MAFG; NFE2L1; TEF.